GO term: NADPH dehydrogenase (quinone) activity
Species: Arabidopsis thaliana
Database: Gene Ontology annotations
Description: Catalysis of the reaction: NADPH + H+ + a quinone = NADP+ + a quinol.
Identifier: GO:0008753
Parent terms: is a NAD(P)H dehydrogenase (quinone) activity; is a NADPH dehydrogenase activity
Aspect: molecular function
Evidence codes: EXP inferred from experiment; IEA electronic annotation; ISS sequence or structural similarity

Genes annotated directly (5):
- NQR: enables, IEA
- AT4G36750 (Quinone reductase family protein): enables, ISS; IEA
- AT5G58800 (Quinone reductase family protein): enables, ISS; IEA
- AT4G27270 (Quinone reductase family protein): enables, ISS; IEA
- FQR1 (flavodoxin-like quinone reductase 1): enables, EXP PMID:11842161; IEA
